# PD230750

Organism: Homo sapiens
Source: Probes & Drugs

Targets (4):
- KMT2A (lysine methyltransferase 2A): biochemical pActivity 4.9
- MAPT (microtubule associated protein tau): biochemical pActivity 4.45
- MEN1 (menin 1): biochemical pActivity 4.9
- RORC (RAR related orphan receptor C): biochemical pActivity 5.25
